Gene list: HP_HYPERTENSION
Species: Homo sapiens
Database: MSigDB 2026.2.Hs, Human Phenotype Ontology
Description: Hypertension. The presence of chronic increased pressure in the systemic arterial system. [https://orcid.org/0000-0002-0736-9199]
Exact source: HP:0000822

Members (462):
ABCB4 ABCB6 ABCC6 ABCC8 ABCG5 ABCG8 ACAT1 ACBD6 ACP5 ACTA2 ACTN4 ACVRL1 ADA2 ADAMTSL4 ADRA2A AIP ALG5 ALG9 ALK ALMS1 ALX4 ANGPTL6 APOA1 APOA4 APOB
APRT ARHGAP31 ARHGEF15 ARL6 ARMC5 ARVCF ASL ATRX BANF1 BANK1 BAZ1B BBIP1 BBS1 BBS10 BBS12 BBS2 BBS4 BBS5 BBS7 BBS9 BICC1 BLK BMPR2 BNC2 BRAF
BRCA2 BRCC3 BSCL2 BSND BUD23 C3 C4A C4B CACNA1D CACNA1H CAV1 CBS CC2D2A CCDC28B CCN2 CCND1 CCR6 CD2AP CD46 CDH23 CDKN1B CDKN2A CDKN2B CELA2A CEP164
CEP19 CEP290 CEP83 CFAP418 CFB CFH CFHR1 CFHR3 CFI CIDEC CIROZ CLCN2 CLCNKA CLCNKB CLDN16 CLIP2 CMPK2 COL3A1 COL4A3 COL4A4 COL4A5 COMT COQ7 CORIN CPOX
CR2 CTLA4 CTNNB1 CTR9 CTSA CTSH CUL3 CYP11B1 CYP11B2 CYP17A1 CYP21A2 DCDC2 DEF6 DEPDC5 DGKE DHCR7 DIS3L2 DLST DNAJB11 DNAJC30 DNASE1 DNMT3A DST DYRK1B DZIP1L
ECE1 EDA EDA2R EFEMP2 EGFR EIF4H ELN ELP1 EMILIN1 ENG ENPP1 EPAS1 EPOR ERCC4 ERCC6 ERCC8 ETS1 EXOSC2 EXT2 FBN1 FCGR2B FCGR3B FDXR FEM1B FGA
FGFR2 FH FIG4 FKBP6 FLT1 FMO3 FMR1 FN1 FOXE3 FUZ G6PC1 GANAB GATA5 GBA1 GCH1 GEMIN4 GLA GNAS GP1BB GPC3 GPR101 GTF2I GTF2IRD1 GTF2IRD2 GUCY1A1
H19 H4C3 H6PD HACE1 HBB HCRT HEY2 HGD HIRA HLA-B HLA-DPA1 HLA-DPB1 HLA-DQB1 HLA-DRB1 HMBS HMOX1 HNRNPK HPSE2 HR HSD11B1 HSD11B2 HSPB8 HTRA1 IDUA IFIH1
IFNG IFT140 IFT172 IFT27 IFT54 IFT74 IGHG1 IL10 IL12B IMPDH2 INF2 INVS IQCB1 IRAK1 IRF5 ITGA8 ITGAM JAK2 JAM2 JAZF1 JMJD1C KCNJ10 KCNJ5 KCTD1 KDM1A
KDM6B KIAA0319L KIF1B KLHL3 KRT18 LAMB1 LAMB2 LARS2 LBX1 LDLR LDLRAP1 LEMD3 LIMK1 LIN28B LIPE LMNA LMO1 LMX1B LOX LRIG2 LRP6 LRPPRC LRRC8C LYZ LZTFL1
MAFB MAT2A MAX MBTPS2 MC4R MDH2 MDM2 MECP2 MED12 MEF2A MEN1 METTL27 MFAP5 MGP MKKS MKS1 MLX MLXIPL MMP14 MMP2 MOG MT-CO1 MT-CO2 MT-CO3 MT-CYB
MT-ND1 MT-ND5 MT-ND6 MT-TC MT-TF MT-TH MT-TK MT-TL1 MT-TL2 MT-TQ MT-TS1 MT-TS2 MT-TV MT-TW MTFMT MTRR MUC1 MYCN MYH11 MYLK MYMK MYMX MYORG NAA60 NCF1
NDUFAF6 NEK8 NF1 NFIX NKX2-5 NOD2 NOS3 NOTCH1 NOTCH2 NOTCH3 NPHP1 NPHP3 NPHP4 NR3C1 NR3C2 NR4A2 NRAP NSMCE2 OAS2 OFD1 OSGEP P2RY11 PAM16 PAX2 PBX1
PCSK9 PDCD1 PDE11A PDE3A PDGFB PDGFRB PHF21A PHOX2B PIGA PKD1 PKD2 PKHD1 PLAAT3 PLD4 PLIN1 POR POU3F4 POU6F2 PPARG PPOX PRKACA PRKAR1A PRKG1 PRNP PRTN3
PSKH1 PTPMT1 PTPN22 PXK RAB32 RDH8 REST RET RFC2 RFC4 RNU4ATAC RNU5B-1 RNU7-1 ROBO4 RREB1 RRP12 SCAPER SCLT1 SCN2B SCNN1A SCNN1B SCNN1G SDCCAG8 SDHA SDHAF2
SDHB SDHC SDHD SEC24C SEC61A1 SERPINA6 SGSM3 SH2B3 SLC16A2 SLC20A2 SLC25A11 SLC2A10 SLC30A9 SLC35A2 SLC37A4 SLC7A7 SMAD2 SMAD3 SMAD4 SMAD6 SMARCAL1 SPP1 SPRY2 STAT1 STAT2
STAT4 STOX1 STX1A SUGCT TBL2 TBX1 TERT TGFB2 TGFB3 TGFBR1 TGFBR2 TGFBR3 THBD THSD1 THSD4 TLR7 TMEM127 TMEM237 TMEM270 TMEM67 TMEM70 TNFAIP3 TNFRSF11A TNFRSF11B TNFSF4
TNIP1 TP53 TREX1 TRIM28 TRIM32 TRIM63 TRIP13 TRPC6 TSC1 TSC2 TTC8 UBE2L3 UFD1 UMOD USP48 USP8 VAC14 VANGL1 VHL VPS37D WAS WDPCP WDR19 WDR35 WNK1
WNK4 WRN WT1 XPNPEP3 XPR1 XYLT1 XYLT2 YY1AP1 ZFX ZMPSTE24 ZNF365 ZNRF3
